Organism: Homo sapiens
Source: Harmonizome dataset JASPAR Predicted Human Transcription Factor Targets 2025
Set type: transcription factor
Association: target gene-transcription factor associations predicted using known transcription factor binding site motifs
Measurement: association by computational motif search

Genes (1669):
H4C15, H3C7, TMEM225B, SPATA17, H2BC4, ZIM3, DUT, PTP4A1, BPNT1, PCDHA2, CLEC1B, DSPP, CP, VAPB, ACVR1B, NUDT13, ZBTB10, NPVF, IFNA16, TRIM64, ADH7, RGS1, OR5D14, KRTAP2-2, NMUR2,
LPAR4, SH3RF2, GRXCR2, GSTO1, CRYAB, PAX5, NAGK, OPN1MW3, VPS53, SH3BGRL, COPS2, ACSL5, KIAA0408, CDC73, F9, FDCSP, VTA1, TCEAL6, IFNA21, OR5M1, PNISR, H2AC11, LINC02762, PMEL, WASF2,
PCDHGA5, MSTN, CDH19, SSR3, AMY2B, BTN3A3, CASD1, TSHB, MAGEA9, MS4A12, MAGED1, BCHE, KRTAP2-3, ST6GALNAC3, UFL1, PLRG1, EPHB1, ZC2HC1B, ASDURF, CNGB3, TRIM51G, PDE8B, OR4A15, IFNA10, TLR1,
KRTAP19-1, OR8K5, TRIM23, PTRH2, CHAC2, CD99, HEXB, RASL12, FOLR3, TTC21B, GULP1, KRTAP5-7, GLYATL3, NCKAP5, GALP, KLF17, ZNF233, ATAD2, BUB1B-PAK6, TAFA2, CYP4A22, SELE, SH3BGRL2, CSNK2A2IP, ASB4,
HEATR9, TOR1AIP1, FABP9, IFNA7, ZNF532, LRRK2, SLC71A1, ABI3BP, CCDC43, GPR65, TMEM258, FEN1, CCR5AS, UGT3A1, DNAJB11, DTHD1, CWC27, ABHD12B, EPCIP, PCDHA8, POU5F1B, SPNS1, OR6C75, GNAT3, A1CF,
ANTXR2, ATAT1, ANKRD55, PNKD, TSPAN7, EYS, DEFA4, CEP15, CSN1S1, DMRTA1, CTNNB1, EIPR1, KLRC4, TDRD3, FMO4, FMC1-LUC7L2, OR2G6, RFESD, AMY1C, OR5K4, NHLH2, MRAS, GUCY2F, NMBR, LRP12,
OR5T3, OR4A47, ARMCX5-GPRASP2, COMMD3-BMI1, WWTR1, KCTD18, SLCO1B1, PTPRC, MBTPS2, PTGER2, LUM, FGFBP2, EVI2A, STEAP2, GOLGA1, AASDHPPT, SEL1L, OR5A2, RUBCN, TRIM59, ZNG1E, METAP2, CYLC1, KCTD3, CD3E,
CFH, RAPGEF4, VEPH1, ST18, KRTAP13-1, DEFB132, OR8H3, GNAO1, CRYGS, OR5H2, SOCS2, VRK1, GPATCH2, IFNA17, NARS2, PFKM, PBLD, IFIT1B, ZNF674, GDI2, FABP4, LACTB2, ZMYND11, SPANXA2, ZNF577,
SLC22A9, RNF19A, FAM204A, RBAK-RBAKDN, FGG, FAAH2, KANK1, RESF1, ANXA10, SLC39A13-AS1, IRGM, CPNE1, IL3RA, INTS2, ZSWIM4, CXCL5, CCDC190, SPRY3, EXOSC2, HVCN1, YIPF4, ARRDC2, INMT, NCAPG, ANKRD12,
OR4K13, KLHL4, CT83, SULT1C4, ZNF397, OR10A7, TGFB2, TMEM207, MPG, H3-5, PHF8, OR2L13, AGFG1, HOXC12, DDX5, IFNG, PEX5, OR4P4, RPP30, CUBN, VN1R1, SUCO, STX7, MYPN, JARID2,
SIN3B, KRTAP19-4, GLMN, UGT2B7, MBL2, NXPE1, DECR1, KCNRG, GPRC6A, DEF8, CDKAL1, SCN3A, KLHL41, KRT1, HMGCR, DRC8, EHBP1, ZNF3, CEP63, CENPVL1, MYRIP, PRRT1, TMEM41B, DNAAF1, OR2A7,
SPX, KRTAP9-2, RGS18, PRKG2, HEPACAM2, S100A9, EFCAB13, NIPSNAP3A, USP18, MBTPS1, SLC38A3, OR2D3, CDC14A, POLR3G, MMP8, TGDS, MMP26, GIMAP6, SMARCA2, MAGOHB, KRTAP9-6, CAPZA2, OR10J5, OR4F29, OR4F21,
OR4F16, DNASE2B, OCRL, OCLN, EVI5, CCT2, GNRH2, CASP9, AGO3, MAP1B, ASAH2, BMPER, OR4B1, FBN2, EHHADH, RAD52, RIPOR2, PYDC5, NOX3, OR5T2, SPDYA, GPR45, CDKN1B, KIT, WAS,
ABCA9, GCG, AGTR2, TAAR6, MYT1L, EPG5, STOML3, TLR7, OR8U1, UGT2A1, TAX1BP1, SEMG2, GALNT5, BAAT, OR11H7, ZNF136, COL28A1, CYP7A1, CAPNS1, JAM3, NRP2, AKR1C1, MAGEA8, FAM25G, OR1R1,
RADX, SLC11A1, NT5C1B-RDH14, HSFX3, PCDHGB7, HTR3E, POLR3E, SLC25A46, GALNT3, PITRM1, TMPRSS11D, FGB, UTP4, MACIR, AGXT, GSTA2, TSPAN6, EPC1, FMN1, SLC16A4, NOX4, TTC36, MRPL30, RAB9B, CD2,
TFAP2D, PSKH2, OR2F2, SLITRK5, TAS2R40, SPINK13, SNURF, RNASE3, ERGIC2, NAE1, KDM2B, THYN1, ACAD8, OR5V1, WASH8P, GAPT, MARVELD2, KIF6, OR51M1, CPAMD8, UBAP1L, TOP2A, GBA3, MRNIP, CTSV,
PMPCB, CA9, STARD5, OR2T7, MMP12, CR2, GPR63, MROH9, SLITRK6, USP30, SRD5A3, REXO2, RAB26, KCNJ8, FAM186A, KANSL1, DCLRE1B, GARIN6, OR4N4, OR4N4C, BRIP1, PDHA2, H4C7, STK31, TM9SF4,
SAMD3, TMEM200A, ASNS, SPICP3, PCDHA6, FBXL15, OR2A5, ATP13A5, MRPL37, TBC1D3I, JPT1, HLA-B, ZSCAN16, SNCAIP, IL26, KRT222, TIPARP, TENT2, VSNL1, SPTLC3, YPEL1, XIAP, BRPF3, SOS1, HSF2,
FAM114A2, MFAP3, RAB29, TOR3A, HADH, XPOT, OR5AK2, PLN, FBXL22, NUTM2G, SPDYE18, FASTKD3, FAM234B, BPY2C, KIR3DL1, ZBED6, MYCT1, ZC3H11A, RGS21, CSNK2B, AKR1C4, KDM5D, CALM1, CMTM3, TYRP1,
SMIM9, OR10AG1, CBLN2, CPE, GJA9, SPATA46, OR5K2, DDX59-AS1, LDLR, ARHGAP15, OPRM1, TRIM22, CCL23, HRNR, KCNJ1, RAB9A, EED, ATP6V0B, UBE2U, OR4C13, FKBP7, TVP23C-CDRT4, OR5B3, IFNW1, DMTF1,
MGST1, ANKUB1, SP140, CD84, DTNA, DBF4, LARP7, CLDN10, TRIP4, PCLAF, LAIR2, CRADD, CFAP47, ADA2, PIK3CA, PDCD6IP, FPGT-TNNI3K, ABCB11, ZNF883, CCDC149, HLA-DQB2, CSF2RA, OR4F17, ABCE1, SPANXB1,
ZNF334, OR2L5, RRP12, PGAM4, TLR6, GFI1B, IFNA4, SLC19A1, FXR1, PSMA7, TOGARAM2, LMO3, IL2RA, USP20, SPACA3, OR9A2, GLOD5, PNLIPRP3, HDAC8, DEFB125, TRUB1, SPDL1, TAS2R20, ASIC2, BRDT,
C1QTNF7, RDM1, DOK1, ZNF268, RCAN3, KLHL9, TDRD15, PRPS1L1, SPEF1, SUPT20HL1, TMEM128, PDE4D, DDC, TOX4, CEACAM21, FKBP1C, ATP7A, PGK1, OR5AR1, FGF12, MMP10, RTP1, OR2T33, OR51I1, TCEAL1,
DYTN, ACOT2, HLA-DOB, LTV1, POLR2K, DLX4, CDRT15L2, FAM117B, FCRL1, LCA5L, ATP5PB, TBC1D17, GCA, MAPK8, SCGB1C2, GLB1L3, IFI16, PPP4R4, TMEM98, ARHGEF10, CLDN18, ABCA8, MAML3, GHRL, SUZ12,
GC, SREK1IP1, OR10H4, DAPK1, IL16, FDFT1, NDRG1, KIF14, ARID5B, CDK1, IMPG1, LSAMP, ADAM28, ANXA1, SPACA1, ICOS, CXXC4, ZSCAN5A, GKN2, RPL27, SERPINE3, ASF1A, SMIM31, ADARB1, NT5M,
TMPRSS15, THBS1, KLK14, ATXN1L, PRKAR2B, UNC119B, DDX3X, AP1AR, LRRTM4, CHTOP, CLVS1, UBE3C, TRIM39, BPIFB4, MED23, ABCA6, ENPP3, TOPBP1, MC3R, TET2, WFDC11, TCHHL1, CPA2, UBL7, OR1L8,
PCDHB9, GPM6A, SELENOV, NOTCH2, AMPD2, TIMM9, KIAA0586, FIRRM, NUP133, CATSPERB, BPIFB1, ASCL5, WWOX, MS4A2, APELA, OR4D11, SPANXN4, SLC30A10, FTSJ1, KLRK1, ENTHD1, MRPL49, CFC1B, FAU, PCDHA5,
PLA2G2A, MOV10, KBTBD13, OR10J1, OBI1, HERC2, STEAP1, STK24, LGMN, PRIMPOL, KMT2E, TRNP1, ZPBP, SLC17A4, DUSP11, NUMB, TTF2, MRGPRX2, RGL4, PHC3, PERP, THEM5, ADRA1A, OR8A1, ICE1,
DLC1, ARHGAP28, FETUB, TKFC, IGSF8, ZFHX4, SLCO1A2, KIFBP, B4GALT3, INSIG1, CXCL8, HEATR1, ACMSD, RAB14, VIM, MBIP, FYCO1, SPRR1B, ZNF451, COLEC12, KISS1, CCDC50, OR2W1, ARHGAP12, KRTAP11-1,
NUP35, AMY1B, GNPDA1, H2BC15, USP45, CLEC2A, MRPL32, BASP1, MPV17, PTCH1, CMBL, TCEANC, MRO, STX19, IL17F, NLGN4X, ANGPTL1, TNPO1, TMEM62, IFIT2, ANKRD44, STEEP1, FGF10, EEF1B2, NDUFS1,
OVOL2, SCN9A, CRLS1, MPP4, FAM47E-STBD1, GPNMB, RAPGEFL1, SERPINA9, QRSL1, RTN4IP1, PCNA, SLC22A1, STPG2, KCND3, DUT-AS1, CMC4, AMTN, FOXG1, DHRS7, SRPX2, FRMD6, ZNF165, YIPF6, HLA-DRB5, TTC23L,
PSMA2, MAN2A2, CACNA1D, VCX3B, FNDC3B, FYB2, CD36, TEKT1, DBF4B, ZBTB40, TMEM144, GCNT2, NOP14, GRK4, CDX4, CCDC192, DNAJC16, SUSD6, TCEAL4, DNPEP, PCDHA11, WDR36, PHOX2B, OR10G7, OR3A2,
SLCO1C1, KRTAP9-8, OGFOD2, CBL, MAGED2, RNF43, UGT2B28, TINAG, TUBGCP5, SLC61A1, EXT1, TCTN2, EXOC1, IKZF3, IFNA1, OR5H1, TIFA, SPMIP2, TMEM135, NIM1K, ERC1, CD300LG, IHO1, SLC17A8, PCDHA10,
MRLN, SYTL5, TRIB3, TTLL3, TAS2R8, DIRAS3, CRISP3, ENAM, MYH8, RSRC1, KRTAP20-3, MYL1, CABCOCO1, EIF4EBP3, NRM, MRPL47, NDUFB5, NCK2, GRAMD2B, IFT88, MAGED4, MYH15, SPANXN1, FEM1C, RNASE2,
IL17RD, CROCC, TFEC, TMEM165, DRC7, AGPS, PTHLH, PPIAL4A, PPIAL4C, KLRC4-KLRK1, RTP5, DIPK1B, HLA-DOA, TYW5, IFNA13, MAIP1, FSHB, GHR, ZBTB38, KCNS3, PRXL2A, PPP1R3A, SNX12, LUC7L2, LSM6,
MUC15, UGT2B11, ZNF550, PRR23D2, MAP3K4, TMEM141, OR5D18, OR2M3, ZNF217, SMIM8, FBXW10, OSGEP, OPN3, KIF5A, OR7A5, PPRC1, OR7C1, SEMA6D, LOC105378220, BMP2, SLC45A2, MYLK4, ZFX, ARHGEF26, NIPAL3,
TAGLN3, DUS4L, OR4C6, DORIP1, SIPA1L2, NRROS, PIGX, PPP3CA, TYRO3, CYP4Z1, GATB, BHMT2, FAM3B, RB1CC1, OLR1, OR8J1, CENPN, OTOL1, PLXNA4, OR1L6, RCOR3, ATP13A1, OR10X1, OR2H2, SETD9,
TMEM209, PHC1, ZNF670, CCDC198, CTSC, CLCA2, SGPP2, PCSK2, ZBBX, OR7E24, PREX2, GSTM5, TOMM20L, TPD52L1, LRRC28, GNE, WDR75, SCLT1, OR4E2, FCGR1A, LCE1C, PLEKHG7, TMEM236, PATL2, B2M,
NUSAP1, IZUMO1, OR5H14, LHX9, KRT10, ZNF613, MBD3L5, SPRR2E, SPRR2D, IL17D, ANKRD49, MRE11, AOAH, GSTA1, ABCB1, OR2L3, TTBK1, NXPE4, OR14J1, KCNJ13, TRIM77, NOX5, ZNF852, OR5H6, CALHM4,
OR2M2, IMMP2L, ZNF546, PDE7B, FHIP2B, HELQ, HMHB1, MRPS18C, MNS1, AMBRA1, TRIM16, IGSF23, DUS2, SOCS5, SERPINB10, BSPRY, OR1A1, CDC7, PPDPFL, DPH5, PIK3C2G, CC2D2B, SEPTIN7, SMR3B, GLRX5,
SCN8A, THEMIS, FCRL5, CSRP3, NPIPB7, NTS, NECTIN3, SLC9B2, POTEB, NPIPB11, PHF20L1, LEAP2, SPEM1, WASHC3, SFTPA2, ZNF513, CHRNA1, CHIA, ADAM20, MACC1, HMGN3, VPS41, YPEL5, RHBDD1, GPHB5,
CDH11, PRKD1, OR5W2, ABCA10, ANO5, SERPINI2, KRTAP4-6, LELP1, DNAJC25, EIF3C, EIF1AY, DNAJC25-GNG10, PPIAP39, TLR10, SCG2, CHMP2B, ASCL3, ALDH8A1, LCOR, MRPS30, PSMD7, ATF3, SLFNL1, SLC18A1, GPR15,
DCAF8L2, GIMAP2, OR11H1, OR11H12, AARD, B3GALT2, KRT20, STRIT1, KRTAP20-4, FGFBP1, OR2T35, SERPINB5, NAALAD2, OR7D4, GJB1, ZNF683, CRTAP, RHOJ, NCBP1, WTAP, RPS6KC1, PDPK1, TSTD2, TRIM26, LIPI,
SLC38A6, CEP350, TRMT5, PABPC5, HIGD2A, KCTD11, TMEM182, SLC10A4, CCDC14, SMIM30, SLC67A2, KRTAP9-4, ZSWIM8, POLR3F, STYK1, CDY1, CDY2A, ITFG1, CCL19, RNF138, PWWP3A, IL10RB, PNRC1, TLR8, CCDC186,
HLF, NDUFAB1, FCRLB, NREP, HTN3, KRTAP20-2, CTR9, MT1B, ADH6, PRSS35, CRB1, AOX1, SLC35A1, PYROXD1, NBPF12, SUMO4, ZNF879, OR8B12, HERPUD2, OR2AJ1, DDX49, TLL1, SCN2A, ITGA1, PELO,
TLCD5, BDNF, TBC1D22A, OR14C36, ZNF391, OR6K3, HSD17B6, TGM3, RNF150, VPS13A, MUC19, PCDHB4, CCNI2, OR1J4, CD83, HGS, PPP1R9A, EIF2S3B, ACOD1, CARD8, AGPAT5, CDC37L1, PELI3, MRPL10, LRRC46,
TREML2, CHST7, GLRB, PRICKLE1, BDP1, KRTAP3-3, RASGRP1, MCF2, SUMF1, HINFP, GLYAT, ZNF483, SCYGR2, BET1, OR6C2, IPMK, RASSF3, RBM7, TMPRSS11A, COMMD3, TMT1A, SAP30, DCSTAMP, KLRD1, NPIPB8,
SMIM10, FAM114A1, ARHGAP11A, CFAP300, CYYR1, TRIML1, KLRF1, MAN1C1, PATE2, ABLIM3, PRNP, ZNF705A, GFRAL, MSANTD3, OTX2, SLC18B1, LYPLAL1, KCNS2, KRT85, LACC1, RIPK2, F2RL2, OR4N2, MMAA, ZNF331,
PKIA, CLEC4E, NSUN3, GXYLT1, ZGRF1, ZBTB20, INPP4A, LLPH, SMARCC1, TSC22D2, TMEM260, BCAS2, TRO, NUP205, SLC9C1, OR6C70, ZNF892, MELK, CRISP1, NUP107, STK35, TNFSF15, TPD52L3, EXOC6, BLOC1S4,
PDE6C, CD4, S100PBP, PHRF1, MCMDC2, HMGCS2, OTOGL, TRIM24, FBXO48, POLR1B, MED20, PCDHB16, C1QBP, CDH18, ERICH2, COPG1, PDS5B, CILK1, MARK1, PNLIPRP2, UGT2B15, PCDHGA3, TMEM50A, RSRP1, HPGDS,
FBXO45, IRF1, HIKESHI, SPMIP7, CHRNA6, ASB17, SLC13A1, MS4A13, CHST4, CD200R1, RCBTB1, OR4Q2, KDM4F, RBM46, CEP55, RBM47, PI3, OR4K14, OR13F1, NAPEPLD, TRIM6-TRIM34, GOLGA6D, GOLGA6B, LHCGR, SCYGR3,
HOXB8, PARP9, CDK8, SLC1A4, SLAMF7, OR2L8, OMA1, DNAAF3, TNFAIP2, CAMSAP3, KIR2DS2, KIR2DS4, FBXO28, CAV1, PI4KB, BDH1, CCDC54, GPHN, MAP3K19, KLHL8, ZNF793, OR1A2, TRIM15, USP53, DDIAS,
WHAMM, RSPH14, RAB36, MIGA1, TRMO, OR6P1, ITGBL1, MAP4K2, HIGD1B, LY6S-AS1, ARRDC4, SCUBE2, LYZ, HYLS1, DYNC1I2, PPIB, ABHD5, TMEM14C, CDKN2C, LIX1, TAF13, ELAC1, ASB9, H2AC6, TMEM51,
EYA1, TCEAL2, MAGEB5, GOLGA8S, GOLGA8F, SDR42E2, ABCB4, SGMS2, KRTAP19-5, IFNA6, TPCN2, IGFL2, SLC5A2, SLC9A9, GOLGA7B, TAS1R1, NPIPB3, NPIPB4, TRAK2, NMRAL1, ROBO2, COBLL1, GRM3, WBP2, RAP1B,
ANO6, RXFP2, FAM237B, JPH2, OR4C12, NSRP1, COL5A2, POM121, PRKRIP1, ADD3, KLHL10, CLDN2, DGKB, COMMD10, FUT8, RASA2, OR2M4, ZNF212, HSDL1, PATE4, USO1, ARL6IP5, EIF4A2, ETNK1, LYAR,
ZNF333, ALS2, NAA50, DEFB113, ATP6V1A, FAM177B, MEF2C, PFN2, HLA-DMB, CPLX4, P2RY14, OR51I2, SRPRB, H2BC21, H2AC20, MDH1B, FASTKD2, RAB34, MNDA, PEX19, PLGLB1, CASR, GINS2, OR2AK2, AASDH,
MTR, TMPRSS11F, OR51B6, PLA2G4B, NFIL3, OR5AL1, OOSP1, RPRD2, ZWILCH, APBB3, SLC35A4, GOLGA8B, LMOD3, ZCCHC9, RPS3, SF3B4, TMEM167A, CDH15, TSPAN19, PSMA5, LRRIQ1, CD200, XKR9, SMC3, SNX8,
CABS1, GSTA3, SYCP2L, JADE2, SOX6, F13B, UQCRC2, OSMR, MEP1B, TACR1, DTX1, EXOSC9, RUNDC3B, MAB21L1, KLHL29, SMIM23, PFKFB2, PCDHB11, ABHD2, CCDC82, JRKL, UBN2, RNASE11, SSRP1, KRR1,
NMI, LIFR, ATRIP, EIF3CL, MLC1, XRCC4, CEP295NL, GCC2, CNTF, DIPK2A, OR4L1, RPL4, DHRS9, CRYGA, SLC35G3, SUOX, H2AL3, TAF11L11, SC5D, FSD1, OR52E8, LYPD5, SMOX, ADRA1B, ZNF283,
IP6K2, LANCL3, GTPBP8, ST3GAL3, CCDC181, HLA-DRB1, POLG2, CLEC4M, ADRA2B, TBC1D13, SCG3, CHMP7, DSCAM, LRIT3, WDR64, MST1R, RAB2B, UTP14C, EPX, CA5B, RNASEH2B, CDC42SE2, RANBP17, LARS1, LDLRAD3,
PLK1, OTUD6A, MBD3L2B, IDS, PPY, OR52B2, TUBB6, RAB18, CCAR1, SNAI2, XCL1, VSIG4, NPRL3, ORAI1, MICAL1, TTYH1, FBXW8, DLAT, LIPF, VAMP4, SEMA6A, FSBP, CENPF, RPLP1, HIF1A,
TNKS2, SLC25A40, CPA4, GUCY2C, ACTBL2, XXYLT1, IRF2-DT, CCNT1, RGPD1, FLG, LINC02560, TBPL2, CLASP1, RPS20, PRKG1, ZNF19, KIR3DL2, SUMF2, CXCL11, OR6Q1, POPDC2, ESS2, PTAR1, SMDT1, RAB6D,
ARHGEF7, TAS2R19, RBM17, SND1, SNTN, AKNA, MYOM1, TAAR1, CD1E, SHLD2, PSMD14, CYP3A43, TRPC5OS, TMEM70, ELOC, KRTAP5-11, MSMO1, PCDHB3, ZFP42, LUZP2, ZNF138, CFAP20DC, HAS3, ABCG2, NPEPL1,
GOSR2, DDX18, SCGB1A1, SLC2A2, ELP4, IMMP1L, TEDC2, TFB1M, SBK3, SERPINA2, PYHIN1, PDLIM5, NGRN, IL33R, IL18R1, VIRMA, MID2, TTC33, CUL5, PDHX, ZFYVE16, ALDH1A1, RWDD2A, CRNN, KRT33B,
SUGCT, GRB7, MPP2, OR2M5, B3GNT2, POSTN, SSTR1, CERCAM, DDX54, MAT1A, SKAP1, TAS2R3, MYOZ1, OCA2, LANCL2, GZF1, DNAJC12, ZNF530, RAC2, CNOT10, FBXO15, ENO3, ATXN3L, CRTAM, POU1F1,
AZGP1, WNT16, PSMB3, PCGF2, INHBE, TCN1, RNF20, PGAP4, DPEP2, LAS1L, PCDHGA12, MUSK, KBTBD11, ZNF621, TM2D3, ZFP91, LPXN, CD5, TSACC, DCAF11, CLIP4, TMEM117, RAB33B, APOOL, ACP3,
DNAJC5, EEF2, IL36R, CYP8B1, POP7, RMDN3, CACNG3, FCER1G, SH3BP5L, OTULINL, THBS2, CEP120, NCAN, MYO1H, ZBED8, KIF20B, TMEM52, RTCB, GALK2

Gene set: FOXA3
forkhead box A3. This gene encodes a member of the forkhead class of DNA-binding proteins. These hepatocyte nuclear factors are transcriptional activators for liver-specific transcripts such as albumin and transthyretin, and they also interact with chromatin. Similar family members in mice have roles in the regulation of metabolism and in the differentiation of the pancreas and liver. The crystal structure of a similar protein in rat has been resolved. [provided by RefSeq, Jul 2008] (NCBI Entrez Gene Database, 3171)
Link: https://ncbi.nlm.nih.gov/gene/3171
